Phenotype: abnormal immune response
Species: Drosophila melanogaster
Database: FlyBase phenotype annotations (phenotypic class, or the anatomical structure affected)
Description: Phenotype that is any abnormality in immune response (GO:0006955). 'immune response' is defined as: 'Any immune system process that functions in the calibrated response of an organism to a potential internal or invasive threat.'
Identifier: FBcv:0000448
Synonyms: immune response defective
Parent terms: is a phenotype
Aspect: phenotypic class

Genes whose perturbation gives this phenotype (226):
- 18w: 18w<Δ7-35> (recessive) PMID:9321392
- 5-HT1B: 5-HT1B<ΔIII-V> (larval stage) PMID:40461546
- acs: acs<KO> (adult stage) PMID:37636057
- AGO2: AGO2<414> (conditional) PMID:20978209; AGO2<414> PMID:25770426; AGO2<414> PMID:17079687; 3 more
- AIF: AIF<GE14994> (adult stage, dominant) PMID:18833296
- alpha-Man-Ia: α-Man-Ia<KG04725> (larval stage) PMID:22829770
- alpha-Man-Ib: α-Man-Ib<f07221> (larval stage) PMID:22829770
- alpha-Man-IIa: α-Man-IIa<G4901> (larval stage) PMID:22829770
- alpha-Man-IIb: α-Man-IIb<KG05078> (larval stage) PMID:22829770
- AMPKalpha: AMPKα<3> (dominant) PMID:22817988
- asRNA:CR11538: asRNA:CR11538<UAS.cZa> (adult stage) PMID:34576280
- Atf-2: Atf-2<c06407> PMID:25254641
- Atg16: Atg16<d67> (adult stage) PMID:28982685; Atg16<d129> (adult stage) PMID:28982685; Atg16<MI00187> (adult stage) PMID:28982685
- Atg5: Atg5<5cc5> (adult stage, recessive) PMID:29934091
- BaraA2: BaraA2<KO1> (adult stage) PMID:36917667
- Bbd (Bombardier): Bbd<Δ> (adult stage) PMID:31998316
- bbg: bbg<B211> (adult stage) PMID:23378635
- bchs: bchs<58> (adult stage, recessive) PMID:29934091
- br: br<npr-3> PMID:11846478
- casp (caspar): casp<K551R> (adult stage, conditional) PMID:32760885; casp<P1> PMID:17050695
- Ccdc58: Ccdc58<f01739> (adult stage) PMID:22851751
- Cdc42: Cdc42<2> (larval stage) PMID:21947570; Cdc42<2> (larval stage) PMID:22634526
- CG12744: CG12744<GE13306> (adult stage, adult stage) PMID:18833296; CG12744<GE13306> (adult stage) PMID:29074370
- CG17985: ima<Δ> (adult stage) PMID:37116706
- CG18278: Gns<KO2> (adult stage) PMID:36917667
- CG2247: CG2247<e02382> (adult stage) PMID:27088212
- CG43775 (uncharacterized protein): CG43775<MB08418> (adult stage) PMID:37796127
- CG6479: CG6479<KG10048> (adult stage) PMID:22851751
- cGlr1: cGlr1<KO> (adult stage) PMID:34261128
- cGlr2: cGlr2<KO> (adult stage) PMID:34261128
- Charon: Charon<EY18569> (adult stage) PMID:27631699
- Chpf: Chpf<424> (adult stage) PMID:40343906
- Chsy: Chsy<2> (adult stage) PMID:40343906
- Cht11: Cht11<f02328> (adult stage) PMID:22851751
- ClC-b: ClC-b<1> (adult stage, recessive) PMID:28579255; ClC-b<1> (larval stage) PMID:28579255
- Coa8: Coa8<EY15916> (adult stage) PMID:22851751
- Coq2: Coq2<JV259> (adult stage, dominant) PMID:21518260
- coro: coro<GE15547> (adult stage) PMID:18833296
- CRIF (CR6-interacting factor): CRIF<EY03252> (dominant) PMID:25483042
- crq: crq<unspecified> (adult stage) PMID:27280707
- CycJ: CycJ<GD6936> (adult stage) PMID:27889464
- CYLD: CYLD<f00814> PMID:17553907; CYLD<f00814> PMID:25510503
- dally (division abnormally delayed): dally<80> PMID:19047407
- Dcr-2: Dcr-2<L811fsX> (adult stage) PMID:34965418; Dcr-2<L811fsX> PMID:16556799; Dcr-2<L811fsX> PMID:17079687; 5 more
- Def: Def<SK3> (adult stage) PMID:31358113
- Diap2: Diap2<7c> PMID:22549468; Diap2<E151> PMID:17068333; Diap2<7c> PMID:16894030; 2 more
- Diedel: Diedel<1> (adult stage) PMID:26739560
- Dif: Dif<nmc> (adult stage) PMID:34330981; Dif<ΔA> (adult stage) PMID:35273084; Dif<unspecified> PMID:14684822; 11 more
- DIP1: DIP1<EY02625> PMID:25770426
- dl: dl<15> (conditional) PMID:15211580
- Dlip3: Dlip3<1> PMID:18538389
- dom: dom<k08108> PMID:9826701
- dpp: dpp<d6> (conditional, third instar larval stage) PMID:18815369
- DptA: DptA<Δ822> (adult stage) PMID:37471548; DptA<S69R> (adult stage) PMID:37471548
- DptB: DptB<KO> (adult stage) PMID:37471548; DptB<A3> (adult stage) PMID:37471548
- dpy: dpy<ov1> (adult stage) PMID:22851751
- Dredd: Dredd<unspecified> (adult stage) PMID:26513145; Dredd<L23> PMID:22549468; Dredd<B118> PMID:11269502; 11 more
- Dro: Dro<Btn-Thr> (adult stage) PMID:35730150; Dro<SK3> (adult stage) PMID:35730150; Dro<SK4> (adult stage) PMID:35730150
- drpr: drpr<Δ5> (conditional) PMID:19890048
- Dso1: Dso1<Δ> (adult stage) PMID:32038657
- Dso2: Dso2<Δ> (adult stage) PMID:32038657; Dso2<FLAG> (adult stage) PMID:32038657
- Dyro: Dyro<A84> (adult stage, dominant) PMID:33319966; Dyro<EY10224> (adult stage, dominant) PMID:33319966; Dyro<P1-13> (adult stage, dominant) PMID:33319966
- eater: eater<unspecified> PMID:24358857; eater<unspecified> PMID:22496667
- ecd: ecd<1> (recessive, heat sensitive) PMID:11846478
- Echs1: Echs1<EY08499> (adult stage) PMID:22851751
- egr: egr<3> PMID:19046341; egr<1> PMID:19888449; egr<3> PMID:15562316; 4 more
- Elp6: Elp6<05137> (larval stage) PMID:21947570
- Eph: Eph<x652> (larval stage) PMID:21947570
- Ephrin: Ephrin<KG09118> (larval stage) PMID:21947570
- Exn: Exn<EY01953> (larval stage) PMID:21947570
- Fadd: Fadd<EY10870> (recessive) PMID:19046341; Fadd<EY14017> PMID:19046341; Fadd<f02804> PMID:12433364
- Flo2: Flo2<KG00210> (larval stage) PMID:21947570
- FucT6: Fut6<e02394> (larval stage) PMID:22829770
- G9a: G9a<DD2> (adult stage, conditional) PMID:28791163; G9a<DD2> PMID:25880195; G9a<DD3> PMID:25880195
- Galphaq: Gαq<1> PMID:19289084
- Galphas (G protein alpha subunit s): Gαs<B19> PMID:16201020; Gαs<R60> PMID:16201020
- gb (genderblind): gb<KG07905> (adult stage) PMID:24210616
- Gba1b: Gba1b<KO> (adult stage) PMID:38127816
- Ge-1: Ge-1<GE10187> (adult stage, dominant) PMID:18833296
- GILT1: GILT1<KG01492> PMID:24491521
- Glt: Glt<EY22126> PMID:23988573
- GNBP-like3: GNBP-like3<Δ2> PMID:38175756; GNBP-like3<Δ1> PMID:38175756
- GNBP1: GNBP1<e03371> (adult stage) PMID:27851910; GNBP1<e03371> PMID:14684822; GNBP1<e03371> PMID:18697931; 1 more
- GNBP3: GNBP3<Δ> PMID:38175756; GNBP3<hades> PMID:21576362; GNBP3<hades> PMID:38175756
- Gr28b: Gr28b<c01884> (conditional) PMID:19597539
- grass: grass<Herrade> (recessive) PMID:18724373; grass<Herrade> PMID:21576362
- Gyc76C: Gyc76C<KG03723> (adult stage) PMID:34988396; Gyc76C<KG03723> (adult stage) PMID:32063902
- Hayan: Hayan<SK3> (adult stage) PMID:26437768
- Hip14: Hip14<EY09853> (adult stage) PMID:37343788
- Hml: Hml<f03374> (larval stage) PMID:22885376
- hop: hop<Tum> (heat sensitive) PMID:11846478; hop<3> PMID:31722209
- Hsf: Hsf<4> PMID:21076039
- Hsp27: Hsp27<KG03935> PMID:21076039
- IKKbeta: IKKβ<2> PMID:11156609; IKKβ<F22> PMID:19829691; IKKβ<1> PMID:11156609; 2 more
- Ilp7 (Insulin-like peptide 7): Ilp7<1> PMID:31722209
- IM18: Pai<ΔSFHI> (adult stage) PMID:40925565; Pai<Δ370> (adult stage) PMID:40925565; Pai<Δ41> (adult stage) PMID:40925565
- IM33 (Immune induced molecule 33): IM33<KO-EGFP> (adult stage) PMID:37582366
- imd (immune deficiency): imd<EY08573> PMID:18820477; imd<1> PMID:15538387; imd<unspecified> PMID:11017107; 16 more
- inv: inv<GE10665> (adult stage) PMID:18833296
- ird21: ird21<1> (recessive) PMID:11560896
- ird24: ird24<1> (recessive) PMID:11560896
- ird25: ird25<1> (recessive) PMID:11560896
- ird26: ird26<1> (recessive) PMID:11560896
- ird27 (immune response deficient 27): ird27<1> (recessive) PMID:11560896
- ird6: ird6<1> (recessive) PMID:11560896
- ird8: ird8<unspecified> (recessive) PMID:11560896
- ird9: ird9<1> (recessive) PMID:11560896
- Itgbn: Itgbn<BG01037> (larval stage) PMID:21947570
- JhI-21: JhI-21<G3331> (adult stage) PMID:18833296
- jumu: jumu<GE27806> (adult stage) PMID:18833296
- key: key<c02831> (recessive) PMID:19829691; key<c02831> (adult stage) PMID:27889464; key<unspecified> PMID:14684822; 14 more
- l(3)mbn (lethal (3) malignant blood neoplasm): l(3)mbn<unspecified> PMID:12598653
- LanA: LanA<f05927> (larval stage) PMID:21947570
- Lmpt: Lmpt<GE27535> (adult stage) PMID:18833296
- lncRNA:Vinr: lncRNA:Vinr<KO> (conditional) PMID:31917956
- loco: loco<GE24954> (adult stage) PMID:18833296
- Lsd-1: Lsd1<38> (adult stage) PMID:34588219
- LUBEL (Linear Ubiquitin E3 ligase): LUBEL<MB00197> (adult stage) PMID:30026495; LUBEL<MI14859> (adult stage) PMID:30026495
- mat (materazzi): mat<SK1> PMID:32075729
- Mgat1: Mgat1<1> (dominant, larval stage) PMID:22829770
- mir-31a: mir-31a<KO> (adult stage, semidominant) PMID:41381577
- mir-956: mir-956<KO> (adult stage) PMID:27960110
- mir-bft: mir-bft<Δ263a> (adult stage) PMID:28017617
- modSP: modSP<1> PMID:19590012; modSP<1> PMID:21576362; modSP<1> (larval stage) PMID:34988396
- MsrA (Methionine sulfoxide reductase A): MsrA<MI14018> (adult stage) PMID:28586382; MsrA<EY05753> (adult stage) PMID:28586382
- Mt2: Mt2<99> PMID:23370384; Mt2<cat.Ubi.Tag:FLAG> PMID:23370384
- Myd88: Myd88<kra-1> (adult stage) PMID:32038657; Myd88<unspecified> (adult stage) PMID:26513145; Myd88<unspecified> (adult stage) PMID:36917667; 5 more
- N: N<l1N-ts1> PMID:12445385
- nAChRalpha6: nAChRα6<attP> PMID:38675904
- Nazo (nazo): Nazo<CRISPR> PMID:30119996
- NimB5: NimB5<SK1> (larval stage) PMID:32009293
- norpA: norpA<EE5> PMID:19289084
- Nrg (Neuroglian): Nrg<G00305> (conditional, larval stage) PMID:19320973
- Nup37: Nup37<MB05519> (adult stage) PMID:22851751
- OstDelta (Oligosaccharide transferase Delta subunit): OstΔ<DG02210> (larval stage) PMID:22829770
- Ostgamma: Ostγ<EY16757> (larval stage) PMID:22829770
- p38a: p38a<1> (adult stage) PMID:19748466; p38a<13> PMID:25254641; p38a<13> PMID:21076039
- p38b: p38b<ex9> (adult stage) PMID:19748466; p38b<156A> PMID:21076039; p38b<156A> PMID:25254641
- p38c: p38c<7B1> PMID:25254641
- p53: p53<5A-1-4> (adult stage) PMID:29231806
- park: park<c00062> (adult stage) PMID:24005326; park<f01950> (adult stage) PMID:24005326
- Parp1: Parp1<CH1> PMID:12543974
- Pcl: Pcl<GE15295> (adult stage, dominant) PMID:18833296
- PGRP-LB: PGRP-LB<Δ> PMID:22118526; PGRP-LB<Δ> PMID:22901536; PGRP-LB<PCΔ10A> (conditional) PMID:29398649; 5 more
- PGRP-LC: PGRP-LC<Δ5> PMID:11912489; PGRP-LC<d07454> PMID:11912488; PGRP-LC<d07454> PMID:15538387; 15 more
- PGRP-LE: PGRP-LE<112> PMID:15538387; PGRP-LE<112> PMID:20348097; PGRP-LE<112> PMID:22772451; 2 more
- PGRP-LF: PGRP-LF<200> PMID:23988573
- PGRP-SA: PGRP-SA<seml> PMID:11742401; PGRP-SA<seml> PMID:19888449; PGRP-SA<unspecified> PMID:21063077; 7 more
- PGRP-SC1a: PGRP-SC1a<Z2-4761> (adult stage) PMID:16407137
- PGRP-SC1b: PGRP-SC1b<Z2-4761> (adult stage) PMID:16407137
- PGRP-SC2: PGRP-SC2<KO> (adult stage) PMID:26513145
- PGRP-SD: PGRP-SD<sk1> (adult stage) PMID:27851910; PGRP-SD<sk1> (adult stage) PMID:30446385; PGRP-SD<Δ3> PMID:15448690; 1 more
- pHCl-2 (pH-sensitive chloride channel 2): pHCl-2<pTV-Cherry> (larval stage, conditional) PMID:32269334
- pic: pic<GE28589> (adult stage, dominant) PMID:18833296
- pirk: pirk<EY00723> PMID:18688280
- Pli: Pli<1> (recessive) PMID:20117206
- polyph: polyph<MB02238> (adult stage) PMID:24210616
- POSH: POSH<74> (adult stage) PMID:16179944
- PPO1: PPO1<Bc> (adult stage) PMID:12408809; PPO1<Bc> (adult stage) PMID:25092914; PPO1<Bc> PMID:9826701; 5 more
- PPO2: PPO2<Δ> (larval stage) PMID:24788090
- Prx5 (Peroxiredoxin 5): Prx5<EY02106> PMID:20600624
- psh: psh<4> PMID:21576362; psh<unspecified> PMID:12098703; psh<1> PMID:19590012; 4 more
- psidin: psidin<1> (recessive) PMID:11560896
- qkr58E-3: qkr58E-3<minus> PMID:12563030
- r2d2: r2d2<S165fsX> PMID:16556799; r2d2<1> (conditional) PMID:20978209; r2d2<1> (recessive) PMID:23255357
- Rab14 (Rab14): Rab14<null> (adult stage) PMID:24119134
- Rab6: Rab6<GE13031> (adult stage, dominant) PMID:18833296
- Rac1: Rac1<J11> (larval stage) PMID:22634526
- Rac2: Rac2<KG05681b> PMID:16098145; Rac2<Δ> PMID:17903178; Rac2<Δ> PMID:16098145; 1 more
- Ras85D: Ras85D<EY00505> (adult stage) PMID:32063902; Ras85D<ΔC40B> (adult stage, somatic clone) PMID:21167805
- Rassf: Rassf<35> (adult stage) PMID:35905720; Rassf<A531> (adult stage) PMID:35905720
- red-shirt: red-shirt<1> PMID:10898983
- Rel: Rel<E20> (adult stage, recessive) PMID:19221590; Rel<E20> (adult stage, recessive) PMID:28579255; Rel<E38> (adult stage) PMID:29934091; 53 more
- RhoBTB: RhoBTB<MB07044> (larval stage) PMID:21947570
- RhoL: RhoL<EP3312> (larval stage) PMID:21947570
- rut: Adcy1<BG00139> PMID:16201020; Adcy1<rut-2080> PMID:16201020
- san: san<KG04816> (adult stage) PMID:22851751
- Sarm: Sarm<EY04273> (adult stage) PMID:27960110
- scny (scrawny): scny<UY1507> PMID:19837371
- SCOT: Scot<EY19281> (adult stage) PMID:39824470
- scrib: scrib<ird15> (recessive) PMID:11560896
- Sdc (Syndecan): Sdc<k10215> PMID:19047407
- Sgp: Sgp<EY06744> (adult stage) PMID:30765784
- shg: shg<GE13814> (adult stage, dominant) PMID:18833296
- sima: sima<KG07607> PMID:25510503
- SK: SK<f07979> PMID:16201020; SK<BG01378> PMID:16201020
- Sp7: Sp7<SK6> (larval stage) PMID:26437768; Sp7<KG02818> (adult stage) PMID:25092914
- SPE: SPE<Pasteur> (recessive) PMID:18724373
- spen: spen<GE10359> (adult stage) PMID:18833296
- sphe: sphe<MB11555> PMID:29211760; sphe<Δ104> PMID:29211760
- Spn27A: Spn27A<1> (adult stage, recessive) PMID:12408809; Spn27A<ex32> PMID:12456640; Spn27A<1> (larval stage, recessive) PMID:12408809
- Spn42Dd (Serpin 42Dd): Spn42Dd<oka> PMID:21576362
- spz: spz<20> (recessive) PMID:18724373; spz<4> PMID:19482944; spz<4> PMID:15448690; 29 more
- Stat92E: Stat92E<HJ> PMID:31722209
- Sting: Sting<ΔRG5> (adult stage) PMID:29924997; Sting<EY06491> (adult stage) PMID:34965418; Sting<ΔRG3> (adult stage) PMID:29924997; 5 more
- subdued: subdued<KO> PMID:24192034
- Sulf1 (Sulfated): Sulf1<KO.Cherry> (adult stage) PMID:27888216
- Tak1: Tak1<2527> PMID:19829691; Tak1<2527> PMID:31722209; Tak1<1> PMID:12123572; 12 more
- Tep3: Tep3<d03976> PMID:23988573
- Thor: Thor<k13517> PMID:10811906; Thor<2> PMID:10811906
- Tl: Tl<3> PMID:17050695; Tl<r3> PMID:18583479
- TM9SF4: TM9SF4<1> PMID:18796536
- Tmep: Tmep<GE25730> (adult stage) PMID:18833296
- Traf-like: Traf-like<Δ> (adult stage) PMID:29503179
- Traf4: Traf4<EP578> PMID:19046341; Traf4<c00231> PMID:19046341; Traf4<c03104> PMID:19046341
- Traf6: Traf6<ex1> PMID:14585960; Traf6<ex1> PMID:24374193
- Trm7-32: Trm7-32<K28A> (adult stage) PMID:31943105
- Trm7-34 (tRNA methyltransferase 7-34): Trm7-34<e02001> (adult stage) PMID:31943105
- TrpA1: TrpA1<ins> PMID:26726767
- Trpml: Trpml<1> (adult stage, recessive) PMID:28579255
- Trx2: Trx2<GE14911> (adult stage) PMID:18833296
- Tsf1: Tsf1<JP94> PMID:32188787
- tud: tud<1> (adult stage) PMID:36984780
- Uck: Uck<EY10942> (adult stage) PMID:22851751
- upd2: upd2<Δ> (adult stage) PMID:23038775
- upd3: upd3<Δ> (adult stage) PMID:25092914; upd3<Δ> (adult stage) PMID:23038775; upd3<d232a> PMID:25245869
- Veneno: Veneno<Doc> (adult stage) PMID:35858337
- vir-1: vir-1<KG03668> PMID:31722209
- Vps15: Vps15<unspecified> (recessive) PMID:11560896
- Vps16B: Vps16B<1> PMID:21282466; Vps16B<1> PMID:27496733
- Vps33B: Vps33B<5.20> PMID:27496733
- wash: wash<Δ185> (prepupal stage) PMID:27884932
- whd: whd<1> (adult stage) PMID:22851751
- wntD: wntD<KO1> PMID:16107793
- zfh1: zfh1<circ.KO> (adult stage) PMID:39158293
- Zir: Zir<BG00267> (larval stage, recessive) PMID:22634526; Zir<BG00267> (larval stage) PMID:21947570
